Organism: Homo sapiens
Source: miEAA, TransmiR Transcription factors precursor

microRNAs (387):
hsa-mir-571, hsa-mir-33a, hsa-mir-6880, hsa-mir-608, hsa-mir-3125, hsa-mir-4513, hsa-mir-8067, hsa-mir-214, hsa-mir-762, hsa-mir-711, hsa-mir-1302-10, hsa-mir-663a, hsa-mir-4778, hsa-mir-33b, hsa-mir-6512, hsa-mir-126, hsa-mir-3688-2, hsa-mir-3922, hsa-mir-6859-1, hsa-mir-6835, hsa-mir-3921, hsa-mir-410, hsa-mir-616, hsa-let-7e, hsa-mir-3140,
hsa-mir-661, hsa-mir-6883, hsa-mir-101-2, hsa-mir-601, hsa-mir-3186, hsa-mir-6797, hsa-mir-346, hsa-mir-103a-2, hsa-mir-429, hsa-mir-6846, hsa-mir-106a, hsa-mir-95, hsa-mir-759, hsa-mir-6803, hsa-mir-6775, hsa-mir-3934, hsa-mir-3152, hsa-mir-335, hsa-mir-3655, hsa-mir-5192, hsa-mir-6081, hsa-mir-130a, hsa-mir-483, hsa-mir-301b, hsa-mir-3168,
hsa-mir-12118, hsa-mir-6777, hsa-mir-6762, hsa-mir-4499, hsa-mir-3196, hsa-mir-6750, hsa-mir-1914, hsa-mir-3139, hsa-mir-3938, hsa-mir-548f-1, hsa-mir-3666, hsa-mir-6844, hsa-mir-6840, hsa-mir-6504, hsa-mir-1284, hsa-mir-10523, hsa-mir-4429, hsa-mir-6859-4, hsa-mir-199a-1, hsa-mir-6804, hsa-mir-20b, hsa-mir-3193, hsa-mir-3178, hsa-mir-4664, hsa-mir-4648,
hsa-mir-6827, hsa-mir-6133, hsa-mir-6847, hsa-mir-3619, hsa-mir-492, hsa-mir-219a-1, hsa-mir-6859-3, hsa-mir-544b, hsa-mir-7973-1, hsa-mir-4420, hsa-mir-182, hsa-mir-412, hsa-mir-3680-1, hsa-mir-4710, hsa-mir-6751, hsa-mir-548v, hsa-mir-4442, hsa-mir-558, hsa-mir-6832, hsa-mir-6864, hsa-mir-4310, hsa-mir-4492, hsa-mir-4747, hsa-mir-320e, hsa-mir-6737,
hsa-mir-181a-2, hsa-mir-3615, hsa-mir-340, hsa-mir-143, hsa-mir-6784, hsa-mir-5189, hsa-mir-122b, hsa-mir-4793, hsa-mir-7-3, hsa-mir-4999, hsa-mir-7845, hsa-mir-4786, hsa-mir-27b, hsa-mir-4448, hsa-mir-6809, hsa-mir-3122, hsa-mir-4289, hsa-mir-181d, hsa-mir-181c, hsa-mir-3714, hsa-mir-6842, hsa-mir-5093, hsa-mir-139, hsa-mir-1272, hsa-mir-6852,
hsa-mir-3202-1, hsa-mir-4423, hsa-mir-1587, hsa-mir-4285, hsa-mir-4258, hsa-mir-4736, hsa-mir-199b, hsa-mir-497, hsa-mir-6745, hsa-mir-6808, hsa-mir-4785, hsa-mir-6071, hsa-mir-578, hsa-mir-651, hsa-mir-4635, hsa-mir-3120, hsa-mir-7705, hsa-mir-613, hsa-mir-5088, hsa-mir-1231, hsa-mir-4727, hsa-mir-7106, hsa-mir-6757, hsa-mir-4505, hsa-mir-3689e,
hsa-mir-7856, hsa-mir-1226, hsa-mir-6735, hsa-mir-1266, hsa-mir-204, hsa-mir-8063, hsa-mir-4434, hsa-mir-602, hsa-mir-8077, hsa-mir-9718, hsa-mir-6767, hsa-mir-363, hsa-mir-1256, hsa-mir-3654, hsa-mir-211, hsa-mir-342, hsa-mir-6802, hsa-mir-548h-3, hsa-mir-770, hsa-mir-2277, hsa-mir-3191, hsa-mir-1249, hsa-mir-1287, hsa-mir-6853, hsa-mir-19b-2,
hsa-mir-4519, hsa-mir-646, hsa-mir-1225, hsa-mir-6856, hsa-mir-6813, hsa-mir-582, hsa-mir-195, hsa-mir-330, hsa-mir-5690, hsa-mir-579, hsa-mir-145, hsa-mir-96, hsa-mir-3612, hsa-mir-548c, hsa-mir-3622a, hsa-mir-425, hsa-mir-6717, hsa-mir-548ao, hsa-mir-2355, hsa-mir-3609, hsa-mir-7976, hsa-let-7c, hsa-mir-3689b, hsa-mir-181b-2, hsa-mir-3689f,
hsa-mir-548aa-2, hsa-mir-1909, hsa-mir-148a, hsa-mir-2110, hsa-mir-4638, hsa-mir-92a-2, hsa-mir-3622b, hsa-mir-765, hsa-mir-3689d-2, hsa-mir-3198-2, hsa-mir-5684, hsa-mir-4254, hsa-mir-16-1, hsa-mir-6505, hsa-mir-6824, hsa-mir-183, hsa-mir-6787, hsa-mir-645, hsa-mir-3175, hsa-mir-4726, hsa-mir-3681, hsa-mir-7847, hsa-mir-7843, hsa-mir-3686, hsa-mir-3174,
hsa-mir-4701, hsa-mir-4662b, hsa-mir-647, hsa-mir-4308, hsa-mir-4450, hsa-mir-5003, hsa-mir-124-3, hsa-mir-4437, hsa-mir-6861, hsa-mir-3128, hsa-mir-130b, hsa-mir-3150a, hsa-mir-192, hsa-mir-4672, hsa-mir-4489, hsa-mir-4642, hsa-mir-541, hsa-mir-125b-2, hsa-mir-4322, hsa-mir-3648-2, hsa-mir-570, hsa-mir-4759, hsa-mir-15a, hsa-mir-8062, hsa-mir-6890,
hsa-mir-548bb, hsa-mir-325, hsa-mir-4740, hsa-mir-210, hsa-mir-1236, hsa-mir-4796, hsa-mir-4515, hsa-mir-548i-4, hsa-mir-6729, hsa-mir-4669, hsa-mir-3689d-1, hsa-mir-1469, hsa-mir-3649, hsa-mir-6728, hsa-mir-3907, hsa-mir-6716, hsa-mir-9986, hsa-mir-4263, hsa-mir-499b, hsa-mir-4257, hsa-mir-6719, hsa-mir-6730, hsa-mir-3154, hsa-mir-6887, hsa-mir-3183,
hsa-mir-1237, hsa-mir-499a, hsa-mir-6865, hsa-mir-4680, hsa-mir-619, hsa-mir-6776, hsa-mir-662, hsa-mir-6765, hsa-mir-933, hsa-mir-4311, hsa-mir-6821, hsa-mir-7855, hsa-mir-384, hsa-mir-10396a, hsa-mir-3202-2, hsa-mir-4451, hsa-mir-6810, hsa-mir-99a, hsa-mir-4645, hsa-mir-4296, hsa-mir-2278, hsa-mir-377, hsa-mir-3130-2, hsa-mir-629, hsa-mir-3197,
hsa-mir-5193, hsa-mir-4644, hsa-mir-8059, hsa-mir-190a, hsa-mir-5092, hsa-mir-24-1, hsa-mir-885, hsa-mir-10395, hsa-mir-18b, hsa-mir-3935, hsa-mir-6860, hsa-mir-5188, hsa-mir-369, hsa-mir-22, hsa-mir-1302-3, hsa-mir-4758, hsa-mir-6818, hsa-mir-4739, hsa-mir-593, hsa-mir-11401, hsa-mir-30c-1, hsa-mir-4462, hsa-mir-6508, hsa-mir-2861, hsa-mir-4721,
hsa-mir-877, hsa-mir-3605, hsa-mir-6747, hsa-mir-6731, hsa-mir-6820, hsa-mir-4686, hsa-mir-4733, hsa-mir-766, hsa-mir-6816, hsa-mir-568, hsa-mir-1302-7, hsa-mir-3689c, hsa-mir-194-2, hsa-mir-4661, hsa-mir-7978, hsa-mir-656, hsa-mir-339, hsa-mir-4728, hsa-mir-4315-1, hsa-mir-6825, hsa-mir-3689a, hsa-mir-6756, hsa-mir-4802, hsa-mir-191, hsa-mir-3972,
hsa-mir-4746, hsa-mir-6753, hsa-mir-6889, hsa-mir-561, hsa-mir-4690, hsa-mir-4777, hsa-mir-199a-2, hsa-mir-6749, hsa-mir-4277, hsa-mir-409, hsa-mir-1302-11, hsa-mir-3911, hsa-mir-4294, hsa-mir-1913, hsa-mir-6791, hsa-mir-1245b, hsa-mir-99b, hsa-mir-4453, hsa-mir-7155, hsa-mir-6073, hsa-mir-4268, hsa-mir-4708, hsa-mir-7161, hsa-mir-670, hsa-mir-6165,
hsa-mir-760, hsa-mir-125a, hsa-mir-7158, hsa-mir-3134, hsa-mir-3960, hsa-mir-591, hsa-mir-23b, hsa-mir-612, hsa-mir-6863, hsa-mir-3165, hsa-mir-639, hsa-mir-3659

microRNA set: NR2F1
